RPS6KA5 (ribosomal protein S6 kinase A5)
Homo sapiens, TransmiR v3, literature

Activated microRNAs (1):
- hsa-mir-181a: PMID 26028030
